SELE
Homo sapiens, miEAA, miRTarBase mature

microRNAs (14):
- hsa-miR-4742-3p
- hsa-miR-155-5p
- hsa-miR-221-3p
- hsa-miR-1256
- hsa-miR-17-5p
- hsa-miR-630
- hsa-miR-4652-3p
- hsa-miR-627-3p
- hsa-miR-4743-3p
- hsa-miR-31-5p
- hsa-miR-17-3p
- hsa-miR-222-3p
- hsa-miR-3065-5p
- hsa-miR-3686
